Organism: Homo sapiens
Source: Harmonizome dataset GWASdb SNP-Phenotype Associations
Set type: phenotype
Association: gene-phenotype associations by manual GWAS curation
Measurement: genetic association by data aggregation from genome-wide association and other genetic association studies

Genes (259):
STX4, KAT8, BCL7C, STX1B, VKORC1, MYH6, SETD1A, KIAA1755, ITGAM, CD46, CCDC141, CYP2C9, SYT10, FADS1, KCNN3, PYCARD, FUS, FBXL19, HCN4, BCKDK, ZFHX3, ITGAX, RNF40, SYNE2, CHRM2,
NKX2-5, SRCAP, CAV1, CYP2C18, CEP85L, PRR14, AOPEP, CYP2C19, ITGAL, CYP4F2, FNDC3B, RFX4, CPNE8, CYP2C8, TFPI, RBFOX1, FAM149B1, WNT8A, PDE11A, TBX5, CES1, MTHFR, CPNE5, TMEM135, PADI3,
SLC35F1, ACTN4, ARHGAP24, SCN10A, CNTN5, GIGYF1, OSBP2, GCH1, KCNMA1, LNPK, CLCNKA, LRRC63, SERPINI1, DCP1A, SMAD3, TMEM132D, DAB2IP, FABP7, CA10, EFNA5, ARRB1, PRKG1, PITX2, MAPK1, ZNF385D,
ST8SIA2, DOCK4, HPX, ITPR2, MAGI1, CHD6, CMYA5, KIAA1549L, PIEZO2, CTNNA2, NRG1, IL12B, ELAVL2, TP73, WDR86, LGALS4, CNPY3, LDAH, RASGRF1, ARHGEF3, NCEH1, TK1, PTK2, MYH11, MAP2,
ANKRD33B, CDH4, MBD5, ZFPM2, SLC2A4, CACNA1C, PARP12, VWA3B, GALNT17, EBF1, SLC38A8, CSMD1, RALYL, TENM4, ELANE, PRKCH, HS3ST4, P2RX7, MCPH1, APOA2, LAMA1, DRD2, KLHL21, MTPN, GABRR1,
SEC31B, KLHL1, ALK, TCF21, TGFB2, KCNQ1, LINGO2, TMEM87B, ITGA1, NCOA1, MAP3K5, CACNB2, PPP2R2B, ITGA9, SERPINB11, HSD17B12, CYFIP2, RAB40C, EML6, ACTA2, SGCZ, ALG9, TCF7L1, NKAIN2, PIGQ,
SSUH2, LAMB1, PPM1H, FAS, TMEM232, RNLS, ANTXR1, ZNF516, TNFRSF10D, AGPAT5, CLMN, CPQ, NCALD, TRIM67, OPCML, DLG2, GRM5, VAV3, ACYP2, TRPM5, FAXC, PIP5K1B, SULT2A1, TUBA8, CHKB,
ATP1A2, IDE, BTK, SDHB, SDHA, SPEG, ADORA3, SPEN-AS1, NPPA, CRYAB, GJA5, FGG, CENPO, TAFA2, TRAF1, ABL2, DLGAP5, VPS13B, IL1RAP, NACA, PRPF3, NCKIPSD, CDKN1A, LGR5, NLRP12,
TBC1D1, RYR2, BCL2, SORCS1, COPS5, TGFBR3, KCTD10, PCSK6, STARD3NL, ADGRV1, ACER3, RNF157, SERPINA2, CLCN6, IP6K2, MMS19, MYOCD, IL6R, BRINP3, PMVK, LIPA, ADRB3, SLC2A10, UPB1, BAZ1B,
CDKN2B-AS1, GHSR, KCNH8, GAS7, PLXNA4, MSI1, CPA6, ACSM1, HIF1A, CSF3R, IGSF21, PPP4C, APOB, TERF1, PCSK5, LPAR1, GABRA4, NAE1, RUNX1, MSH3, CABIN1, TRIM55, IKBKB, DEPTOR, NUCB2,
COL4A1, SLC25A20, PDE8A, TTN, FOXO1, ABCB1, CPS1, TNFRSF9, GNAI1

Gene list: supraventricular arrhythmia
A type of arrhythmia that originates above the ventricles, whereby the electrical impulse propagates down the normal His Purkinje system similar to normal sinus rhythm. (Human Phenotype Ontology, HP_0005115)
Link: http://jjwanglab.org/gwasdb/gwasdb2/gwasdb2/go_trait/HP:0005115
